Compound: PD226882
Species: Homo sapiens
Database: Probes & Drugs

Targets (7):
- POLB (DNA polymerase beta): biochemical pActivity 4.95
- MAPT (microtubule associated protein tau): biochemical pActivity 4.8
- ALDH1A1 (aldehyde dehydrogenase 1 family member A1): biochemical pActivity 4.55
- TGR: biochemical pActivity 4.55
- MEN1 (menin 1): biochemical pActivity 4.6
- KMT2A (lysine methyltransferase 2A): biochemical pActivity 4.6
- FTL (ferritin light chain): biochemical pActivity 5.0
